GOBP_POTASSIUM_ION_HOMEOSTASIS
Mus musculus, MSigDB 2026.2.Mm, GO biological process

potassium ion homeostasis

Exact source: GO:0055075

Members (32):
Atp12a, Atp1a1, Atp1a2, Atp1a3, Atp1a4, Atp1b1, Atp1b2, Atp1b3, Atp4a, Atp4b, Atp6v1b1, Bsnd, Camk2d, Kcna5, Kcnh2, Kcnj10, Kcnj13, Kcnma1, Kcnq1, Kctd7, Klhl3, Nr3c2, Prkaca, Scnn1b, Slc12a2,
Slc12a4, Slc12a6, Umod, Upk3a, Wnk1, Ywhae, Znrf2
